Organism: Homo sapiens
Source: Enrichr library Tabula Sapiens
Set type: marker genes of a cell type
Resource: https://tabula-sapiens-portal.ds.czbiohub.org/

Genes (100):
RPL9, VIM, RPL29, CD74, FTL, RPL15, RPS19, MT-ND5, RPS15A, RPS21, RPL41, EEF1A1, TIMP3, RPLP0, RPS9, ZFP36, TMSB10, RPS14, RPS28, RPS27, MMRN1, FOS, CST3, VWF, ACTG1,
RPL34, RPS15, RPL30, TFPI, RPL39, PTMA, RPL35A, MT-ATP6, CD63, RPS3A, TPT1, S100A6, RPL3, RPS23, CEBPD, RPS18, RPS8, MT-CO3, MGP, MYL6, RPL19, RPS24, RPLP2, HSPB1, TMSB4X,
SERF2, FTH1, RPS7, RPL12, RPS13, B2M, HSP90AA1, GAPDH, RPL18A, ITM2B, TIMP1, SPARCL1, RPL7A, RPS6, MT-ND4, FAU, RPS27A, MMP9, EIF1, RPLP1, RPS2, MT-ND2, MT2A, ATP5F1E, RPL8,
RPL37, MT-CO2, JUN, RPL18, RPL36, S100A10, MT-CO1, IFITM3, CLU, RPS3, RPL28, RPS4X, MT-ND3, MT-ND1, RPS25, IGFBP4, IGFBP7, MT-CYB, HLA-B, RPL11, RPL37A, RPL32, MT-ND4L, HLA-E, ANXA2

Gene set: Lymph Node-endothelial Cell
